Bunodosoma caissarum: curated Gene Ontology annotations
Source: UniProt-GOA
Evidence codes: EXP inferred from experiment; IDA direct assay; NAS non-traceable author statement; TAS traceable author statement

venom-mediated inhibition of voltage-gated potassium channel activity (biological process, GO:0044562)
- C0HJC3 (Kappa-actitoxin-Bcs3b): involved in, IDA PMID:23466933
- C0HJC2 (Kappa-actitoxin-Bcs3a): involved in, IDA PMID:23466933
- C0HJC4 (Kappa-actitoxin-Bcs4a): involved in, IDA PMID:23895459

extracellular region (cellular component, GO:0005576)
- Q7M425 (Delta-actitoxin-Bcs1a): located in, EXP PMID:8105563
- P84919 (U-actitoxin-Bcs2a): located in, IDA PMID:17015047
- P86780 (Phospholipase A2): located in, TAS PMID:19463845
- C0HJC3: located in, IDA PMID:23466933
- C0HJC2: located in, IDA PMID:23466933
- C0HJC4: located in, IDA PMID:23895459

nematocyst (cellular component, GO:0042151)
- Q7M425: located in, EXP PMID:8105563
- P86780: located in, EXP PMID:19463845
- C0HJC3: located in, NAS PMID:23466933
- C0HJC2: located in, NAS PMID:23466933
- C0HJC4: located in, NAS PMID:23895459

A2-type glycerophospholipase activity (molecular function, GO:0004623)
- P86780: enables, IDA PMID:19463845

potassium channel inhibitor activity (molecular function, GO:0019870)
- C0HJC3: enables, IDA PMID:23466933
- C0HJC2: enables, IDA PMID:23466933
- C0HJC4: enables, IDA PMID:23895459

signaling receptor inhibitor activity (molecular function, GO:0030547)
- P84919: enables, NAS PMID:17015047

sodium channel inhibitor activity (molecular function, GO:0019871)
- C0HJC4: NOT enables, IDA PMID:23895459
